# efflux transmembrane transporter activity

Organism: Gallus gallus
Source: Gene Ontology annotations
Aspect: molecular function
Evidence codes: IBA biological aspect of ancestor; IEA electronic annotation

Enables the transfer of a specific substance or related group of substances from the inside of the cell to the outside of the cell across a membrane.

Genes annotated directly (1):
- XPR1 (xenotropic and polytropic retrovirus receptor 1): enables, IBA; IEA

Genes annotated directly: enables, IEA (7):
ABCG2, ABCC1, ABCC5, ABCB1LA, SLC29A4, SLC27A1, ABCB6

Further genes annotated to more specific terms (2):
SLC39A9, SLC4A11

Identifier: GO:0015562
Synonyms: efflux permease activity; efflux transporter activity
Parent terms: is a transmembrane transporter activity
Child terms with annotated genes: monoatomic cation efflux transmembrane transporter activity (1); borate efflux transmembrane transporter activity (1)
